Cancer (part 1 of 2)
Homo sapiens, Harmonizome dataset DISEASES Experimental Gene-Disease Association Evidence Scores 2025

A malignant neoplasm in which new abnormal tissue grow by excessive cellular division and proliferation more rapidly than normal and continues to grow after the stimuli that initiated the new growth cease. (Experimental Factor Ontology, EFO_0000311)

Set type: disease
Association: gene-disease associations by integrating evidence from experimental studies
Measurement: genetic association by data aggregation from genome-wide association and other genetic association studies

Genes (3170):
POU5F1B, DDX52, HNF1B, FGFR2, ATE1, KLK2, KLK3, KLK4, KLK5, KLK15, KLK1, GPR32, ACP4, TPCN2, SLC22A2, CHRNA5, CHRNA3, CHRNB4, TOX3, MYEOV, PSMA4, HYKK, TERT, EXOC2, IRF4,
SLC25A37, NKX3-1, IREB2, CLPTM1L, SLC6A19, SLC6A18, IRX4, NDUFS6, MRPL36, FOXE1, KRT8, KRT18, SIPA1L3, KRT79, KRT78, NKX2-6, CCND1, SKIL, SPIRE2, TGM3, XPA, TUBB3, MC1R, TCF25, PPP1R14A,
KCNK6, RCC2, PADI4, PADI6, SPINT2, YIF1B, C19orf33, EHBP1, DPF1, CATSPERG, ITGA6, TET2, MAT2A, TMEM150A, USP39, TGM6, DBNDD1, DEF8, MAP3K1, VAMP5, VAMP8, GGCX, DRC4, C2orf68, RNF181,
DNAJB8, TAX1BP1, EEFSEC, CASP8, JAZF1, CASP10, FLACC1, GPRC6A, RFX6, KITLG, LIME1, THADA, ZGPAT, ZBTB46, SLC2A4RG, EIF4B, DMRTA1, ARFRP1, RTEL1, ARID5B, NUDT11, CDKN2B, TNFRSF6B, RTKN2, GMEB2,
CDKN2A, STMN3, EZHIP, RUVBL1, PRKCI, SLC6A3, CLDN11, GRAMD1B, GSDMC, TRAK2, HDLBP, DNAH2, PPP1R7, HLA-DRB5, PASK, ANO7, TP63, TPRG1, TH, TRAPPC1, IGF2, CNTROB, TSPAN32, INS-IGF2, TMEM88,
ASCL2, CHD3, INS, KDM6B, KCNAB3, NAA38, CYB5D1, C11orf21, SEPTIN2, RNF227, CCDC170, ESR1, ZNF652, HLA-DQA1, CENPVL3, MTX1, KRTCAP2, DPM3, PKLR, CLK2, TRIM46, EFNA1, PDLIM5, MUC1, SLC50A1,
HCN3, SCAMP3, THBS3, FOXP4, MDFI, HLA-DRB1, STRADB, ARHGEF10L, OTX1, SLC22A3, MTAP, PYGO2, BTNL2, LMTK2, PBXIP1, HLA-DRA, TSBP1, BHLHA15, IFT46, ARCN1, TECPR1, TREH, BRI3, TTC36, IKZF1,
KMT2A, FIGNL1, TMEM25, PHLDB1, DDC, USE1, DDA1, FANCA, ZNF276, CHMP1A, ANKLE1, ACOXL, SPATA33, BABAM1, ABHD8, USHBP1, VPS9D1, NR2F6, MYO9B, CDK10, GTPBP3, DPEP1, OCEL1, PLVAP, MRPL34,
SPATA2L, ANO8, KLK6, LYPD2, SLURP1, THEM6, PSCA, LYNX1, LY6K, JRK, ARC, SLURP2, MPDU1, FXR2, SHBG, CD68, SOX15, EIF4A1, WDPCP, RGS22, DMRT1, DMRT3, KANK1, PMVK, PRLH,
RAB17, MLPH, BCL2L11, PIK3C2B, MDM4, FDPS, HLA-DQB2, SLC4A7, HLA-DQA2, NEK10, RASSF6, EGFR, IRF8, SIDT1, TTC33, RPL37, PRKAA1, PTGER4, SPICE1, USF3, CKS1B, ZBTB7B, FERMT2, LENEP, DDHD1,
ZNF365, DCST2, DCST1, GNPNAT1, SHC1, PRDM7, FLAD1, MSMB, HLA-B, NCOA4, MICB, TIMM23, COL6A3, FOXP1, MX1, TMPRSS2, ADAM15, EFNA4, EFNA3, ACAD10, ALDH2, AFM, COL11A2, RXRB, SLC39A7,
ERICH4, EXOSC5, CEACAM21, B3GNT8, TMEM91, BCKDHA, DMAC2, NCOA6, CBX7, PHOSPHO1, PIGU, MAP1LC3A, APOBEC3H, APOBEC3G, APOBEC3F, IGF2R, SLC22A1, RGS17, DUSP22, MTRF1L, KLF4, SP140L, VTI1A, TP53, WRAP53,
SENP3, ATP1B2, SP140, SAT2, SP110, EFNB3, CHMP2B, XBP1, HSCB, COX4I1, CCDC117, CHEK2, SLK, SH3PXD2A, STN1, FBXO43, CARD6, SFTPB, HECTD4, AMACR, ADAMTS12, RXFP3, SLC45A2, C1QTNF3, SCUBE1,
MCAT, TTLL12, TTLL1, BIK, TSPO, PACSIN2, SALL3, OCA2, HERC2, NOL10, RPL7A, SURF1, SURF2, SURF4, SURF6, MED22, CPNE7, OBP2B, HLA-DPA1, HLA-DPB1, BNC2, MAPKAPK5, BARD1, N4BP2L2, PLCE1,
NOC3L, CCDC194, GPR143, MPZL2, MPZL3, PDGFB, CD3E, SCN2B, SHROOM2, JAML, ADAMTS7, TIPARP, AHR, RAD51B, DCPH1, ULK4, NRG1, VGLL3, TTC28, SESN1, ARMC2, PPIF, DPM1, ZMIZ1, ADNP,
BCAS4, MOCS3, KCNG1, ATP2B1, TNS3, TUBA1C, TUBA1A, PRPH, TROAP, DNAJC22, C1QL4, SPATS2, GALNT9, FBRSL1, ARHGAP6, TBX1, GP1BB, GNB1L, SEPTIN5, RTL10, ZBTB10, ADH7, ADH6, ADH1C, ADH1B,
ADH1A, GATA2, N4BP2L1, TBC1D12, CERS2, ANXA9, BRCA2, SETDB1, FRY, ZAR1L, WASL-DT, TRIM8, NTN4, ARL3, SUFU, SFXN2, WBP1L, USP44, HOXB13, PRAC2, PRAC1, HOXB7, TTLL6, SCN4B, VPS53,
GLOD4, GEMIN4, NXN, MRM3, TLCD3A, SYT9, OLFML1, PPFIBP2, CYB5R2, KLF5, PXYLP1, RALY, EIF2S2, SETD9, ZBTB38, MIER3, CTSS, HORMAD1, EPAS1, TYR, NOX4, MMP7, GRM5, MMP20, TMEM123,
PTHLH, USP28, HNF4G, CCDC91, HTR3B, ARHGAP27, PLEKHM1, MRTFA, SLC7A14, ROS1, DCBLD1, TAF1B, GRHL1, KLF11, SYNE1, LY6G6C, LY6G6D, SCGB1D1, CLIC1, APOM, SCGB2A1, INCENP, LY6G5C, LY6G5B, DDAH2,
CSNK2B, GPANK1, LY6G6F, ABHD16A, MSH5, C6orf47, MPIG6B, STK35, KRT4, RAD23B, POU1F1, HLA-DOA, STAMBPL1, FAS, ACTA2, MNS1, ZNF280D, TEX9, MTX2, HOXD8, HOXD9, HOXD4, HOXD1, HOXD3, EVX2,
HOXD12, HOXD13, HOXD10, HOXD11, TNFRSF13B, MORF4L1, CDCA7L, SKAP1, DNAH11, SP4, ATP9B, C6orf15, KRT6B, KRT6C, KRT6A, NAA25, KRT5, PSORS1C1, PSORS1C2, POU5F1, TCF19, KRT75, KRT74, KRT71, KRT73,
KRT72, TRAFD1, CCHCR1, GALK2, EMC8, MTERF4, BAK1, ITPR3, SSPN, STK33, ZWILCH, LMO1, LCTL, ITPR2, RIC3, TRAK1, DNAJC1, SPG7, RPL13, NR5A2, LYSMD3, ADGRV1, COX11, HLF, STXBP4,
CDYL2, DYNLRB2, RPGRIP1L, FTO, LPP, TEX11, SLC7A3, PRL, MITF, LTO1, SIX4, SIX1, MNAT1, NPAT, DFFA, C11orf65, PEX14, CORT, ATM, PGD, RUNX1, CENPS, GDI2, TASOR2, SMIM13,
NEDD9, RMDN2, CYP1B1, SENP6, MYO6, BACH2, DTNB, DNMT3A, CYP2A7, CYP2A6, EGLN2, SNRPA, RAB4B, MIA, EBF1, DRC7, ADGRG1, ADGRG5, ADGRG3, RGS6, DPF3, STYX, LDAH, AR, GDF7,
HS1BP3, LRRN2, LRRC31, LRRC34, MYNN, LRRIQ4, ACTRT3, RIPK4, HDDC2, NCOA7, HEY2, SYT8, MRPL23, TNNT3, TNNI2, LSP1, PLA2G6, BAIAP2L2, PICK1, MAFF, TMEM184B, SLC16A8, BRAP, ANKRD11, MX2,
BACE2, FAM3B, HACE1, GLDN, CYP19A1, SUGCT, UHRF1, TICAM1, FEM1A, ARRDC5, PLIN3, BDH2, PIP4K2A, SLC9B2, CENPE, SPAG6, PPP1R15B, MKLN1, RAB3C, PDE4D, KIF1B, HEATR3, CNEP1R1, TENT4B, PPARGC1B,
PDE6A, SGSM3, ADSL, DAGLA, TMEM258, FEN1, RAB3IL1, FADS1, FADS3, FADS2, MYRF, BCL2, PHLPP1, HEMGN, TRMO, HAUS8, COL23A1, CPAMD8, MZB1, DNAJC18, UBE2D2, SLC23A1, PROB1, ECSCR, SPATA24,
STING1, SMIM33, ASH1L, MSTO1, ARNT, TEX14, VWA7, HSPA1B, HSPA1A, HSPA1L, HSF5, FMN1, LSM2, MTMR4, SEPTIN4, VARS1, CDKAL1, CDC42SE1, BNIPL, C1orf56, MLLT11, MINDY1, PRUNE1, KDSR, SEC14L5,
RPS27, DENND4B, PPL, GATAD2B, SLC39A1, NUP210L, RAB13, JTB, CRTC2, CREB3L4, UBN1, TAF3, GATA3, CFLAR, CTBP2, ZRANB1, FOXP2, LRFN2, UNC5CL, ZNF778, MLLT10, CLK4, DLEU7, GOPC, BUB1,
SLC25A21, EXPH5, POGLUT3, HAUS6, PLIN2, SAXO1, RRAGA, SYNRG, NPTXR, SUN2, FAM227A, TOMM22, GTPBP1, CBY1, JOSD1, DNAL4, ISL2, ETFA, JADE2, TMEM266, WDR11, SACK1F, TNRC6B, EMSY, TCF7L2,
GBGT1, TPD52, NUCKS1, RAB29, PM20D1, NKX2-2, SLC41A1, ITCH, CTLA4, FGF10, ICOS, DYNLRB1, GUCY2D, PRRX2, TOR1A, TOR1B, PTGES, USP20, FNBP1, TMPRSS4, C9orf78, RNF39, NCBP1, PPP1R11, APEH,
RNF123, MST1, BSN, RNASET2, ASB13, MED13L, PDX1, URAD, CDX2, COX6C, GOLPH3L, MAP2K1, ENSA, FAM111B, FAM111A, MPEG1, DTX4, GLYATL1B, COPS2, SECISBP2L, RAD51, RPUSD2, KNL1, CCDC32, ACSS2,
MYH7B, TRPC4AP, GSS, CPVL, CHN2, PTPN11, RPL6, HELZ2, PTK6, SRMS, FNDC11, TNXB, TP53INP2, EPB41L1, SIAH2, AAR2, ERICH6, GREM1, ADAM29, GLRA3, TRIML2, ZFP42, ATP6V1C2, SYNE2, ESR2,
SPANXN5, XAGE5, XAGE3, FAM156B, FAM156A, SSX2B, TANGO6, CDH1, CDH3, GPR19, CDKN1B, CREBL2, DDX47, APOLD1, CCDC102A, SPDL1, DOCK2, EIF4E3, TRPA1, GPR68, CCDC88C, NLGN2, TMEM102, FGF11, CHRNB1,
TNFSF13, TNFSF12, SLC35G6, ZBTB4, POLR2A, SPEM1, SPEM2, SPEM3, CCNI2, IL13, KIF3A, RAD50, IL4, SEPTIN8, ZNRF3, PTPN7, LGR6, UBE2T, ARL8A, GPR37L1, HTR3A, BCAS1, SSBP4, PGPEP1, LRRC25,
ISYNA1, KXD1, AFP, ELL, ALB, GDF15, FKBP8, NLGN3, NONO, MED12, GJB1, ZMYM3, PROCR, MMP24, EIF6, SACK1C, UQCC1, MMP24OS, EEF1A2, PPDPF, PSMB5, C14orf119, CDH24, CEBPE, PSMB11,
SLC7A8, ACIN1, RNF212B, FARP2, STK25, ERBB4, MPRIP, PARD6B, DGLUCY, RIPOR3, ATP11A, MCF2L, ZFAND4, ALOX5, MARCHF8, PLBD1, ATF7IP, GNS, RASSF3, CD81, TOM1L1, AGER, ATF6B, AGPAT1, PBX2,
RNF5, PPT2, EGFL8, SNRPC, PRRT1, GPSM3, FKBPL, GLRX, ELL2, PRDM1, RHOBTB3, ATG5, RBBP8NL, RPS21, ZSCAN12, ZKSCAN3, CABLES2, GATA5, LAMA5, SHROOM3, ZSCAN31, UCK2, TMCO1, ASTN2, TRIM32,
OPHN1, B3GAT1, GLB1L2, GLB1L3, ST6GAL1, RPL39L, SLC37A2, TMEM218, PKNOX2, LARP4B, DIP2C, BACH1, TBPL1, SLC2A12, BRIP1, NACA2, INTS2, MUC22, CFB, EHMT2, DXO, WHR1, NELFE, SLC44A4, NEU1,
ZBTB12, C2, ZBTB20, MTMR3, RSPO2, RALB, INHBB, KLHL17, PLEKHN1, AGRN, NOC2L, PERM1, HES4, ISG15, SAMD11, MYB, ABCB5, NKX2-8, SP8, PAX9, NDUFB3, WDR46, VPS52, DAXX, PFDN6,
B3GALT4, RGL2, RPS18, ZBTB22, TAPBP, POT1, GPR37, PREX1, ARFGEF2, ZNF730, RAD52, WNK1, ZNF728, NR1D2, NKIRAS1, RPL15, UBE2E1, ZW10, AHI1, MCCD1, CLDN25, DDX39B, PHC3, BPTF, C17orf58,
RASA2, TYRP1, CTSK, SNAPC5, RPL4, TAB3, FTHL17, GVQW3, UTP6, COPRS, IPCEF1, OPRM1, CHMP4B, RPS23, ATG10, UBC, PSD4, PAX8, NCOR2, SCARB1, IL1RN, BCL2L15, PTPN22, AP4B1, RSBN1,
DCLRE1B, HIPK1, PHTF1, CDCA2, EBF2, TRMT44, CPZ, GPR78, HMX1, TAB2, CNBD2, SCAND1, ITGB8, KDM2A, RHOD, MBNL1, GRK2, TRIM26, TRIM40, TRIM10, TRIM15, TRIM31, HSD17B8, KCTD1, RING1,
MAD1L1, MRM2, HDAC9, TWIST1, SETBP1, TFAP4, CORO7, GLIS2, PAM16, ITPR1, LURAP1L, RMDN3, DPP6, CTSW, AP5B1, SNX32, MUS81, EFEMP2, CCDC85B, CFL1, FOSL1, OVOL1, FIBP, ZPBP, COMP,
KLHL26, CRTC1, TMEM59L, CRLF1, LEF1, HADH, SAPCD1, AIF1, NCR3, TNF, BAG6, LST1, NFKBIL1, LTB, LTA, PRRC2A, GIPC2, PPP1R3A, CNTNAP2, SMIM30, CFTR, MRPL18, GPRC5D, GPRC5A, PNLDC1,
ACAT2, ZSCAN23, TCP1, WTAP, UBAP2, HEBP1, NIPAL3, GRHL3, STPG1, MRPS22, PRR23C, GLG1, MLKL, FA2H, RFWD3, STK38L, C12orf71, NOBOX, DCLK1, TPK1, CCDC169, ARHGEF5, OR2A1, SOHLH2, SLC29A4,
WIPI2, FUBP1, DNAJB4, NEXN, CTRB1, CFDP1, CTRB2, BCAR1, ZFP1, ART4, C12orf60, SMCO3, GUCY2C, WBP11, H2AJ, CDK6, PXMP4, ZNF341, NECAB3, E2F1, PIK3R3, MAST2, SLC25A33, KIFC3, TMEM201,
KATNB1, PIK3CD, CLSTN1, CCR6, RSPH9, MRPS18A, POLR1C, E2F2, RPL11, ID3, ZNF726, MPV17L, NPIPA5, BMERB1, MARF1, WDR87, ABI3, B4GALNT2, GNGT2, SMAD6, ETV3L, ETV3, RSRC1, NOTCH1, DNLZ,
SNAPC4, CARD9, INPP5E, SEC16A, PMPCA, ENTR1, SUPT4H1, RNF43, TSPOAP1, NNMT, ZBTB16, SMIM22, ZNF217, TSHZ2, ROGDI, GLYR1, SEPTIN12, MCHR1, TSR1, PSMG2, PTPN2, SMG6, SRR, SGSM2, ABCB1,
SLC25A40, RUNDC3B, GATAD2A, NDUFA13, ZFP64, TSSK6, ANKRD50, MAML3, RNLS, SCOC, LIPJ, ABCB4, CROT, NOTCH4, UBE2R2, LAMC2, LAMC1, ILRUN, ABCA12, NTPCR, MAP3K21, PCNX2, SLC39A13, RAPSN, PSMC3,
MYBPC3, CELF1, MADD, SPI1, BTG4, POU2AF1, AAGAB, SMAD3, IQCH, LRRFIP1, CALM3, PRKD2, PTGIR, DACT3, GNG8, FKRP, STRN4, ZDHHC11B, CEP72, TPPP, PRPF18, FRMD4A, SIRAL2, KIAA0930, NUP50,
UPK3A, GGT7, EPS15L1, KLF2, AP1M1, MPHOSPH6, HSD17B2, GMDS, RHOU, SLC45A3, FOXC1, ZSCAN16, ZKSCAN8, HLA-C, ZNF165, PCNT, YBEY, C21orf58, LSS, SPATC1L, JDP2, BATF, MCM3AP, SKIDA1, ABHD12,
STAT4, STAT1, TRAIP, IP6K1, CDHR4, AMIGO3, GMPPB, UBA7, CAMKV, INKA1, FAM227B, EIF3E, PPP4R3A, TAFA5, HLA-A, RAB11A, MEGF11, C1RL, RBP5, ITGB1BP2, C1S, C1R, PEX5, CLSTN3, ZKSCAN4,
ZSCAN26, PGBD1, NKAPL, DIPK1A, NT5DC2, PHF7, STAB1, AXIN1, MRPL28, NISCH, CACNA1I, RPS19BP1, NME4, ENTHD1, RAB11FIP3, SEMA3G, PBRM1, DECR2, TNNC1, PGAP6, H1-5, H2BC15, H4C13, H3C12, H3C11,
H2AC16, H4C12, H4C11, APP-DT, PAIP2B, RCHY1, G3BP2, THAP6, BICD1, ZNF638, CDKL2, RESF1, ODAPH, SAMD3, TMEM244, L3MBTL3, USP35, KCTD21, GAB2, MIPOL1, DLGAP4, SLA2, MYL9, NDRG3, TGIF2,
RAB5IF, SMC2, ERF, BPIFB3, BPIFB2, BPIFB6, BPIFB4, SUN5, PAFAH1B3, GSK3A, CIC, AKAP12, TMEM145, BPIFA2, DEDD2, PRR19, POU2F2, ZNF526, AGR3, MAU2, SUGP1, MMP27, SOX6, CHRNA2, EPHX2,
PTK2B, NIPBL, CPLANE1, EPB41L4A, EXOC1, CEP135, TENT5A, EXOC1L, GRIK1, CLDN17, HLA-G, TPD52L2, GRIN3B, STK11, TMEM259, NPAS3, ABCA7, CNN2, SBNO2, ABHD16B, AKAP6, DNAJC5, POLR2E, GPX4, ARHGAP45,
PTRH1, ETS2, NCEH1, ECT2, STXBP1, SYT12, NIBAN2, CFAP157, CUX2, ATXN2, SH2B3, PHETA1, LMNA, VHLL, PAQR6, SMG5, GLMP, SPDEF, TMEM79, PMF1, BGLAP, SLC25A44, SEMA4A, DAB2, ARHGEF28,
NCR2, C9, DLK1, REL, PAPOLG, DDX39A, DNAJB1, PKN1, PTGER1, ADGRE5, TECR, GIPC1, ADCY1, HMGCS1, RFX7, NIM1K, ZBTB35, C11orf68, DRAP1, SART1, SRL, TSGA10IP, GPX5, GPX6, INTS12,
TIPIN, DIS3L, GSTCD, ARHGEF38, P2RX3, UBE2L6, RTN4RL2, PRG2, SLC43A3, SLC43A1, TIMM10, PRG3, SMTNL1, PITPNB, ONECUT3, UQCR11, TCF3, SPEN, MBD3, ZBTB17, TMEM17, MEX3D, KIAA1210, CLIC6, DTWD1,
NDFIP1, SPRY4, PGRMC1, GBX1, DRC11L, PARPBP, PMCH, SH3GL2, ADAMTSL1, ASB10, SMARCD3, CHPF2, NUB1, NUP37, WASHC3, OSMR, BTN2A2, BTN3A2, CTSH, RASGRF1, CDK14, ZBTB7C, SMAD2, SLC14A2, CHMP4C,
HDDC3, PEBP4, CAMK2D, MAN2A2, TNFRSF10C, TNFRSF10B, FES, PRC1, SNX16, AMELX, SLC10A5, ZFAND1, UNC45A, ARSJ, RCCD1, IMPA1, RHOBTB2, FURIN, VPS33B, FGF7, MVB12A, BST2, ETAA1, ACSF3, FAF1,
MYC, PDSS2, SOBP, ADAM21, COX16, SYNJ2BP, PECR, KCP, XRCC5, CALU, BCL2L12, TMEM169, STRA6, FAM193A, FGFR1OP2, ISLR, TCEANC2, NOSIP, MRAS, GOLGA6A, ESYT3, TM7SF3, TMEM59, CEP70, ADM5,
OPN1SW, CDCP2, FLNC, ISLR2, RCN3, CCDC136, CCDC33, FCGRT, SCAF1, TNIP2, CPT1C, MREG, RRAS, PRMT1, MED21, ATP6V1F, CYB5R5, RPS11, IRF3, PRRG2, SSBP3, PRR12, MRPL37, SH3BP2, ADD1
